Organism: Homo sapiens
Source: Enrichr library DSigDB
Set type: genes related to a drug: targets, kinase assay hits, perturbation signatures and literature links
Resource: http://tanlab.ucdenver.edu/DSigDB/DSigDBv1.0/

Genes (18):
ADRA1A, ADRA1B, ADRA1D, ADRA2A, CASP3, CASP7, CYP2C19, CYP2D6, ESR2, HTR1A, KCNH2, MAPK1, MAPK3, REN, SLC22A2, SLC22A3, SULT1A1, SULT1A3

Gene list: phentolamine CTD 00006516
